# TOPOTECAN HYDROCHLORIDE

Organism: Homo sapiens
Source: Harmonizome dataset DGIdb Drug Targets 2026
Set type: drug
Association: protein-drug associations by data aggregation and curation
Measurement: association by data aggregation

Genes (23):
DDO, TOP1MT, MUC16, TSG101, TOP1, RB1, TYMS, HBB, ALK, ABCG2, AKT1, BDNF, PAX8, KMT2A, PTEN, HIF1A, PIK3CA, PLK1, USP1, TP53, IDH1, NFE2L2, AR

Link: https://dgidb.org/results?searchType=drug&searchTerms=TOPOTECAN HYDROCHLORIDE
